Organism: Xenopus laevis
Source: Gene Ontology annotations
Aspect: cellular component
Evidence codes: ISS sequence or structural similarity

Genes annotated directly (1):
- rbmx.S (RNA binding motif protein X-linked S homeolog): part of, ISS

GO term: supraspliceosomal complex
Multicomponent complex of RNA and proteins that is composed of four active spliceosomes, termed native spliceosomes, connected to each other by the pre-mRNA. The supraspliceosome is the nuclear machine where the pre-mRNA processing takes place, like the 5'-end capping, 3'-end cleavage, splicing and editing.
Identifier: GO:0044530
Synonyms: supraspliceosome complex
Parent terms: is a spliceosomal complex
